Gene list: large intestine
Species: Homo sapiens
Database: Harmonizome dataset TISSUES Experimental Tissue Protein Expression Evidence Scores
Description: The more terminal division of the vertebrate intestine that is wider and shorter than the small intestine, typically divided into cecum, colon, and rectum, and concerned especially with the resorption of water and the formation of feces. (BRENDA Tissue and Enzyme Source Ontology, BTO_0000706)
Set type: tissue
Association: protein-tissue associations by integrating evidence from experimental studies
Measurement: association by data aggregation

Genes (1011):
DDI1, NRIP1, HSPG2, CEBPB, BFAR, SPTBN2, SPTBN1, APOB, TAF1, FLNC, NUMA1, GPI, NHERF4, CCNB3, NCF1, AHNAK, DRD4, FLNA, VCL, FCGBP, COL6A3, LAMA1, LAMA3, LAMA5, AHNAK2,
TAGLN, LAMB2, HLA-B, EEF1A1, H1-4, SNORD1C, DSP, RPS29, TMSB4X, RPL4, B2M, CCL21, FUS, ACTB, UBB, UBC, LCP1, COL12A1, NPR3, IGHA1, TOMM20, RPL37, GPA33, JCHAIN, CD74,
RPL13A, LRPPRC, TNC, MT-ATP8, IGKV1-5, LAMC3, LAMC1, MUC2, DNASE1L3, FABP1, JUNB, NPM1, PTMAP7, RPL41, PIGR, NUCLEOLIN, CLTC, EEF2, IFITM2, RPS11, RPS16, RPS18, IRF7, COL1A1, HLA-DRA,
RPL10, RPL13, RPL18, MYH11, MYOF, C3, DDX17, CST3, HSPA8, TMSB4XP4, RPS5, RPS2, RPS9, RPL27, FBL, ITGA5, CFD, VMP1, CALM2, CALM1, RPL36AL, PECR, NPC2, FCER1G, BTG1,
PSMB4, SELENOF, RPL12, ENO1, MCL1, RPL17P9, RPL18A, PCNP, DENND2D, GBX2, MGA, MGP, TIMP1, C4B, FTL, PLA2G2A, BACC1, REG1A, SPATA17, HLA-G, ACTN1, ACTN4, EZR, COX5B, TRMT112,
INSL5, SLA, KCTD12, TUBA1C, TUBA1B, TUBA1A, IRAK1BP1, CALR, DCN, DCC, TLE5, CD247, RGS1, RGS2, CD27, IFI30, CD24, H1-3, H1-5, BLOC1S1, YBX1, STIP1, UBA52, NID1, HNRNPA0,
HNRNPA1, HSPD1, TPI1, CTSH, CTSB, CTSC, CTSD, CTSZ, CTSS, PDPN, UBA1, GLUL, LYZ, SYNGR2, RPL7A, TSPYL1, VWF, CDH17, CNBP, AGAP4, YWHAH, YWHAE, DOCK1, RPSA2, PPIB,
PPIA, NAA50, TF, TG, SRSF11, DCTN2, ITGB1, FGA, HNRNPL, GOLGB1, GADD45B, HERC2, MKNK2, MAP7, HLA-DQA2, XBP1, TRAPPC1, UBTF, MUC4, COPS5, UGDH, DYNLL1, EGR1, DNASE1L1, COL1A2,
EPCAM, COL6A1, COL6A2, NSA2, DDX24, CAPZA1, RPL37A, FOS, KIAA0753, MS4A1, DSC2, SOD2, SOD1, CCL19, ANP32B, ANP32CP, MUC12, NEDD8, LMOD1, RAB5C, COX6C, OGT, HCLS1, RPS26, RPS27,
RPS24, RPS25, RPS23, RPS20, RPS21, RPS28, TMBIM6, VHL, WDR1, COX6A1, SNX32, KRTCAP2, MAB21L2, SSR2, SSR4, PGK1, OXA1L, CKAP5, OS9, TMED9, HNRNPK, FASN, HNRNPM, HNRNPC, HNRNPD,
CD52, CD53, CD59, H4C5, H4C8, H4C13, SERINC3, TPSB2, OAZ1, EEF1G, EEF1D, RPL8, RPL9, RPL6, RPL5, RPL3, ACO2, RPL7, ACO1, ITM2B, KLF2, PCYT2, PTPRCAP, VPS52, EPRS1,
EDF1, ECH1, CDHR5, NOP53, ADAMDEC1, HSPA1A, PTGIR, LAPTM4A, CXCR4, MAT2A, AQP8, RACK1, FTH1, S100A11, S100A10, S100A14, DQX1, UBL5, PRKCSH, MT2A, TUBB, HDAC2, SYNM, UBE2L3, NOL4L,
ZC3H18, DHX9, PSAP, PNN, APP, IGFBP7, IGFBP4, IGFBP5, PMS2P5, TXNIP, CLIC1, PAGR1, BRD2, VIL1, SRRM2, H3-3B, H3-3A, RAP1B, FDCSP, ATP5F1A, CITED2, LMNA, MARCKS, KRT8, CHMP2A,
APOD, APOE, LGALS3BP, HP, ACADVL, LMNB2, LMNB1, MRPS22, DES, ATP5PF, ATP5ME, ATP5PD, ME2, ATP5F1B, ATP5F1E, ATP5F1D, NHERF2, KRT10, KRT19, KRT18, MIA3, CMTM2, SPATA33, SNHG12, CYBA,
ARHGAP45, FCN1, HSPB1, IREB2, CSPG4, FOSB, PDCD4, ARFGEF2, KARS1, ATP5IF1, MGST1, PRPF8, TMSB10, AGR2, TRIM28, MYL12B, MYL12A, NAP1L1, KANK2, CANX, CSF3R, PTGDS, ANKRD36, TBCA, ITLN1,
ERP29, DDX5, HLA-C, HLA-E, ATP5MF, SF1, MT1A, NAE1, MMP2, JUN, WARS1, PURA, FGF17, DAZAP2, CLCA1, PKM, H3-4, MMUT, ATP6V0C, LAMP1, EIF3C, CD81, ARL6IP5, ARL6IP1, PRKAR1A,
SVIL, UQCRH, BTF3, NNMT, SLC34A2, CCNI, GSTP1, PSG11, CAPZB, TOMM7, HMGB1, EIF3H, EIF3L, EIF3M, EIF3A, EIF3E, INPP5D, RBM8A, ANXA1, ANXA5, ANXA6, PYGB, NXF1, RPL35A, PFN1,
IL32, CALD1, UCHL1, NPEPPS, RAB7A, HNRNPH1, HNRNPH3, HNRNPUL2, KIF1C, ZFP36, SELENBP1, TMEM87A, NEFH, EIF4EBP2, SPARC, CIRBP, DBI, PRDX1, CD37, CSNK2B, CEBPD, FXYD5, RHOC, RHOA, NR2F1,
HSPE1, TPR, SET, RBFOX2, TLN1, RPL31, COTL1, NR4A1, NDUFB8, NDUFB4, RBM39, P4HB, GABARAP, HARBI1, IGLC1, TNFSF4, MYL6, MYL9, MYLK, ATP5MC2, SPN, GAP43, GRN, ATP1A1, HLA-DPA1,
RAC2, RAC1, VCP, UTRN, LGALS3, LGALS1, LGALS4, CAP1, ZFP36L1, ZFP36L2, IL6ST, HSP90B1, LIMD2, HLA-DRB4, FN1, GNAS, SLC44A2, C1S, C1R, ACTR3, ACTR2, SLC35B2, S100A9, S100A8, EIF1,
S100A4, S100A6, TCFL5, PMS2P1, SHE, LUM, IFI6, RPS3A, KIF23, NAMPTP1, NDUFV2, PFDN5, HMGN2, PLP2, MDM2, CD63, CD68, SERPINF1, EVL, CA13, ARRDC3, TNS1, TPM4, TPM3, TPM2,
TPM1, PNRC2, GAPDH, EIF4G2, CD151, KIF20B, RPL38, RPL39, RPL36, RPL34, RPL35, RPL32, RPL30, ATF4, BHLHE40, RPL23A, BSG, TSC22D3, CA2, PPP1R8, CXCL8, NDUFA1, NDUFA8, H2BC5, H2BC14,
H2BC10, H2BC12, SDCBP, SCAF8, RBM5, RBM3, COA3, CA1, ALYREF, TGFBI, CORO1A, YWHAZ, TOB1, ATP1B1, RPL27A, FABP4, FABP5, HLA-DPB1, CNN1, CNN2, SH3BGRL3, OLFM4, APEX1, HEXIM1, MSN,
PNISR, LILRB5, KSR1, CDC42, VEZF1, RPLP2, RPLP1, RPLP0, KTN1, HIF1A, MUC5B, NUP210L, HADHA, CDKN2B, CCL2, PHB2, FRMD8, PDZD9, NF1, KRT28, KRT20, KRT26, KRT27, KRT24, KRT25,
SRP14, C17orf58, DPEP1, CAPNS1, SLC25A3, RTN4, KPNB1, IER2, RAMAC, NOXO1, RAB13, SON, PDIA4, PDIA3, CD163, TMEM176B, GCDH, SPINK1, PLIN4, CLU, CHAMP1, ACTG1, ACTG2, ZNF207, RPS15A,
IFITM3, CUTA, IFITM1, SLC26A2, AKAP12, ARHGEF1, LCE1D, SEPTIN1, SEPTIN2, SARAF, INTS15, CSRP1, ALB, SRMS, CD93, INHBB, CD5, CD6, CD9, PTMS, TRAP1, RAD23A, LDHA, LDHB, CFL1,
LAPTM5, COX4I1, ATP6V0E1, SRSF5, SRSF6, SF3B3, NHP2, AKAP1, ATP5MG, ARHGDIB, ARHGDIA, UCP2, HBA2, RPL36A, PPP1R15B, NDUFS5, NDUFS7, ACOT7, RBBP4, TENT4A, NAMPT, COX7C, GNAI2, RPS13, RPS12,
RPS17, RPS15, RPS14, RPS19, PTPRC, EIF4A1, EIF4A2, VIP, COX6B1, RAB11B, MRFAP1, PARK7, PPP4R1L, VIM, AP2M1, MAF, CSDE1, ARF3, ARF1, ARF6, CD48, CD44, ARGLU1, GKAP1, CKB,
ARHGAP4, CD79A, TMSB4XP8, HSP90AB1, PTP4A2, PA2G4, POLR2E, POLR2A, ZIC3, MIR1244-1, CDK9, RPL14, RPL15, RPL11, RPL19, SAT1, NSF, F8A2, PLEKHA7, SYVN1, HSPB6, ADAR, SF3A1, RANBP1, A2M,
FAU, HNRNPA2B1, PCBP2, PCBP1, CREB3L1, TRIR, LSP1, SPARCL1, CNOT1, STK24, LENG8, PSME1, TAGLN2, PABPC1, POLD1, SERBP1, SAA1, MON1A, PPM1G, C5, CP, AP3B2, SPAG7, NFKBIA, PPP1CA,
NUCB1, ARPC3, ARPC2, ARPC5, COPA, H2AC21, HAL, SFPQ, WBP11, PRG1, LTB, LTF, IQGAP1, TUBA4A, PCCB, ATP6V1G2, AIMP2, MYC, CCND2, RPS27A, TAF10, TAF15, LAMA4, CCN1, ABO,
C1QC, LY6E, SERPINA1, TSPAN8, THBS1, DSTN, FCMR, HSP90AA1, HSPA5, HSPA9, HNRNPDL, FOXC1, RPS4X, VASP, SLC25A6, SLC25A5, KIF5B, USP48, RPS7, RPS6, RPS3, VDAC1, RPS8, RPSA, TAPBP,
RPL29, RPL28, RPL24, RPL26, RPL21, RPL23, COL3A1, GTF2I, APOBEC3C, CEACAM5, CEACAM7, CREBBP, SF3B1, AKNA, SRGN, NDUFB10, STMN1, DUSP6, DUSP1, ACTA2, SPCS2, ZG16, LDB1, LIN9, TPT1,
MYH9, CADM3, APLP2, CAPN1, PRRC2C, C1GALT1, FKBP8, TYROBP, GPX3, EIF4B, RPL10A, MYO5B, STAT3, ALDOA, FBN3, ITGA1, LPCAT1, ATP5F1C, ETHE1, GHITM, ZBTB7C, LAMB1, XRCC5, COX5A, TSPAN13,
PHGR1, HSD11B2, FBN1, NID2, CTSA, NACA, FERMT2, NUDC, YWHAB, PLD3, DCTN1, MXRA8, FGB, ITGA11, CAMLG, TRAPPC9, MUC13, EEA1, HMGCS2, ITM2C, UGT2B17, KLF5, TNXB, TNXA, HSD17B11,
CTNNA1, CTNNA2, H3-5, KASH5, ATP5PO, CPE, TM9SF3, GPR15LG, HDLBP, TMEM59, TMEM54, MGST3, TRIM25, PPDPF, PSPC1, TXNL4A, CMPK1, PAFAH1B1, STARD10, MT1E, MT1G, BLVRA, F13A1, ZC3H4, CLCA4,
ALDH2, UQCRQ, EIF3K, GUCA2A, CAST, TXN, ANPEP, MS4A12, PLS1, PRDX6, PRDX5, IFI27, FXYD3, METTL18, C1orf35, RNASE1, NDUFB1, UGGT1, FBN2, ATP5MC3, LUZP1, MRC1, MYO1D, LGALS9, CCDC32,
HBB, STX7, NKTR, TFRC, COPG2, COPG1, SMC1A, GCC1, MYL6B, FBXW5, ETFA, ZNF518B, FCGRT, TSC22D1, CA4, MTHFD1L, VAMP8, ATP5MK, CCDC62, PPP1R1B, PDLIM1, UGP2, SLMAP, CD164, QARS,
CEP63, SLC26A3, BYSL, VWA5B1, QRICH1, CDH1, MVP, ELF3, UQCRC2, UQCRC1, SRI, USH1C, CES2, FAM3D, HINT1, COX7A2, MTHFD1, REG4, RAB11A, CLDN4, CLDN7, PIK3CG, ARF4, CLGN, RPS26P6,
NDUFC2, PRR13, ATP5PB, GSN, ID1, COXFA4L3, DAD1, COX8A, IQGAP2, CYCS, RPS27L, TSPAN3, TSPAN1, SCP2, TFF1, TFF3, HIP1R, CEACAM1, CEACAM6, RBL1, PDS5B, ATP5MC1, HRNR, GPX2, ST6GALNAC1,
SND1, SNAPC4, PTPRU, NRIP2, PGK2, WFDC2, NACA3P, KRT4, KRT77, MTMR6, KIF5A
